# PMC4380746 F1

Organism: Homo sapiens
Source: Enrichr library PFOCR Pathways 2023
Set type: genes read from a pathway figure of a published paper
Resource: https://pfocr.wikipathways.org/

Genes (13):
BCR C3 C4A C4B C5 C5AR1 CD59 CD59B CP CR1 CR2 LPO TCN1

Study: PMC4380746
